Disease: NARP syndrome
Species: Danio rerio
Database: Alliance of Genome Resources disease annotations
Description: A mitochondrial metabolism disease characterized by developmental delay, retinitis pigmentosa, dementia, seizures, ataxia, proximal neurogenic muscle weakness, and sensory neuropathy that has material basis in heteroplasmic mutation in the mitochondrial gene MTATP6.
Identifier: DOID:0111273
Synonyms: neurogenic muscle weakness, ataxia, and retinitis pigmentosa; neurogenic muscle weakness-ataxia-retinitis pigmentosa syndrome; neuropathy, ataxia and retinitis pigmentosa; neuropathy, ataxia, retinitis pigmentosa syndrome
Parent terms: is a retinitis pigmentosa; is a mitochondrial myopathy
Evidence codes: IEA electronic annotation

Associated genes (1):
- mt-atp6 (ATP synthase 6, mitochondrial): implicated via orthology, IEA based on ATP6 (Sce), MT-ATP6 (Hsa)
